pulmonary artery
Mus musculus, Alliance of Genome Resources curated wild-type expression

Identifier: EMAPA:17008
Parent terms: is a lung vascular element; is a artery; is a great vessel of heart
Aspect: anatomical structure

Genes expressed here (80):
- Acta2 (actin alpha 2, smooth muscle, aorta): (TS19, immunohistochemistry) PMID:10615402
- Adamts1 (ADAM metallopeptidase with thrombospondin type 1 motif 1): (TS26, RNA in situ) PMID:12049787; (TS22, RNA in situ) PMID:12049787; 1 more
- Adamts5 (ADAM metallopeptidase with thrombospondin type 1 motif 5): (TS22, knock-in reporter) PMID:21749862
- Adamtsl2 (ADAMTS-like 2): (TS25, RNA in situ) PMID:17509843
- Aldh1a1 (aldehyde dehydrogenase family 1, subfamily A1): (TS24, RNA in situ) PMID:11744377
- Angpt2 (angiopoietin 2): (TS27, immunohistochemistry) PMID:18836739
- Atoh8 (atonal bHLH transcription factor 8): (TS24, knock-in reporter) PMID:23836893; (TS20, knock-in reporter) PMID:23836893; 2 more
- Atp1a1 (ATPase, Na+/K+ transporting, alpha 1 polypeptide): (TS24, RNA in situ) PMID:8203495
- Bgn (biglycan): (TS22, immunohistochemistry) PMID:24272803; (TS28, immunohistochemistry) PMID:24272803; 1 more
- Bmp4 (bone morphogenetic protein 4): (TS23, RNA in situ) PMID:21267068
- Btg2 (BTG anti-proliferation factor 2): (TS28, RNA in situ) PMID:18195048
- Carmn (cardiac mesoderm enhancer-associated non-coding RNA): (TS28, knock-in reporter) PMID:34694145
- Ccn2 (cellular communication network factor 2): (TS20, RNA in situ) PMID:15376321; (TS22, RNA in situ) PMID:15376321; 1 more
- Ccn5 (cellular communication network factor 5): (TS22, immunohistochemistry) PMID:18481203
- Cnn1 (calponin 1): (TS23, RNA in situ) PMID:18635823; (TS21, RNA in situ) PMID:18635823
- Crabp1 (cellular retinoic acid binding protein I): (TS21, immunohistochemistry) PMID:21409183; (TS22, immunohistochemistry) PMID:21409183
- Crabp2 (cellular retinoic acid binding protein II): (TS21, immunohistochemistry) PMID:21409183; (TS22, immunohistochemistry) PMID:21409183
- Csrp2 (cysteine and glycine-rich protein 2): (TS24, RNA in situ) PMID:11748300
- Ctcf (CCCTC-binding factor): (TS28, immunohistochemistry) PMID:29610276
- Ctsh (cathepsin H): (TS18, RNA in situ) PMID:17500053
- Cxcl12 (C-X-C motif chemokine ligand 12): (TS25, knock-in reporter) PMID:36239312; (TS26, knock-in reporter) PMID:36239312; 3 more
- Dcn (decorin): (TS22, immunohistochemistry) PMID:24272803; (TS28, immunohistochemistry) PMID:24272803
- Dhh (desert hedgehog): (TS19, RNA in situ) PMID:7589793; (TS22, RNA in situ) PMID:7589793
- Dkk1 (dickkopf WNT signaling pathway inhibitor 1): (TS20, RNA in situ) PMID:10495270
- Dkk2 (dickkopf WNT signaling pathway inhibitor 2): (TS20, RNA in situ) PMID:10495270
- Dkk3 (dickkopf WNT signaling pathway inhibitor 3): (TS20, RNA in situ) PMID:10495270
- Edn1 (endothelin 1): (TS26, RNA in situ) PMID:8575440
- Ednra (endothelin receptor type A): (TS21, RNA in situ) PMID:18635823
- Ep300 (E1A binding protein p300): (TS22, immunohistochemistry) PMID:19272189
- Fbn1 (fibrillin 1): (TS24, RNA in situ) PMID:7744963
- Fgf14 (fibroblast growth factor 14): (TS22, RNA in situ) PMID:10640713
- Fgf17 (fibroblast growth factor 17): (TS24, RNA in situ) PMID:10381577
- Fgf8 (fibroblast growth factor 8): (TS24, RNA in situ) PMID:10381577
- Flna (filamin, alpha): (TS28, immunohistochemistry) PMID:20549728
- Fmod (fibromodulin): (TS22, immunohistochemistry) PMID:24272803; (TS28, immunohistochemistry) PMID:24272803
- Fzd6 (frizzled class receptor 6): (TS28, knock-in reporter)
- Gata6 (GATA binding protein 6): (TS26, RNA in situ) PMID:9119112
- Gja4 (gap junction protein, alpha 4): (TS26, immunohistochemistry) PMID:12435353
- Gja5 (gap junction protein, alpha 5): (TS26, immunohistochemistry) PMID:12435353
- Glmn (glomulin, FKBP associated protein): (TS24, RNA in situ) PMID:15053987
- Hey2 (hairy/enhancer-of-split related with YRPW motif 2): (TS21, knock-in reporter) PMID:12372254
- Heyl (hairy/enhancer-of-split related with YRPW motif-like): (TS23, RNA in situ) PMID:10588864
- Hspg2 (perlecan (heparan sulfate proteoglycan 2)): (TS26, immunohistochemistry) PMID:9337134
- Icam1 (intercellular adhesion molecule 1): (TS27, immunohistochemistry) PMID:8937744
- Itga4 (integrin alpha 4): (TS21, immunohistochemistry) PMID:7526952
- Jag1 (jagged 1): (TS20, RNA in situ) PMID:10556292
- Kcne1 (potassium voltage-gated channel, Isk-related subfamily, member 1): (TS21, knock-in reporter) PMID:12741710
- Kdr (kinase insert domain protein receptor): (TS22, RNA in situ) PMID:8573716; (TS25, RNA in situ) PMID:8573716; 2 more
- Lgr5 (leucine rich repeat containing G protein coupled receptor 5): (TS21, RNA in situ) PMID:9920770
- Lmcd1 (LIM and cysteine-rich domains 1): (TS26, RNA in situ) PMID:16199866; (TS22, immunohistochemistry) PMID:16199866
- Lox (lysyl oxidase): (TS21, RNA in situ) PMID:12524683
- Ltbp3 (latent transforming growth factor beta binding protein 3): (TS22, RNA in situ) PMID:25669657
- Lum (lumican): (TS28, immunohistochemistry) PMID:24272803; (TS22, immunohistochemistry) PMID:24272803; 1 more
- Mapk1 (mitogen-activated protein kinase 1): (TS21, immunohistochemistry) PMID:29590634
- Mapk3 (mitogen-activated protein kinase 3): (TS21, immunohistochemistry) PMID:29590634
- Mfap2 (microfibrillar-associated protein 2): (TS21, RNA in situ) PMID:8262979
- Myh11 (myosin, heavy polypeptide 11, smooth muscle): (TS28, knock-in reporter) PMID:33356387; (TS25, immunohistochemistry) PMID:8620598; 2 more
- Nos3 (nitric oxide synthase 3, endothelial cell): (TS27, RNA in situ) PMID:15142832; (TS26, RNA in situ) PMID:15142832
- Notch2 (notch 2): (TS22, knock-in reporter) PMID:18330927; (TS22, immunohistochemistry) PMID:18330927; 1 more
- Notch3 (notch 3): (TS20, RNA in situ) PMID:12244553
- Nt5c3 (5'-nucleotidase, cytosolic III): (TS24, immunohistochemistry) PMID:11180800
- Pdlim7 (PDZ and LIM domain 7): (TS26, knock-in reporter) PMID:24278323
- Pecam1 (platelet/endothelial cell adhesion molecule 1): (TS28, immunohistochemistry) PMID:18323533; (TS28, immunohistochemistry) PMID:29610276; 4 more
- Pkd2 (polycystin 2, transient receptor potential cation channel): (TS25, immunohistochemistry) PMID:10409293
- Plagl1 (pleiomorphic adenoma gene-like 1): (TS21, RNA in situ) PMID:14745959
- Ppp1r3b (protein phosphatase 1, regulatory subunit 3B): (TS21, RNA in situ) PMID:16949035; (TS24, RNA in situ) PMID:16949035
- Prox1 (prospero homeobox 1): (TS25, knock-in reporter) PMID:31112709
- Prrx1 (paired related homeobox 1): (TS20, RNA in situ) PMID:7577675
- Ptprm (protein tyrosine phosphatase receptor type M): (TS20, knock-in reporter) PMID:12895029; (TS28, knock-in reporter) PMID:12895029
- Scube2 (signal peptide, CUB domain, EGF-like 2): (TS23, RNA in situ) PMID:21822616; (TS22, RNA in situ) PMID:21822616
- Slit3 (slit guidance ligand 3): (TS20, RNA in situ) PMID:20941780
- Sox17 (SRY (sex determining region Y)-box 17): (TS26, immunohistochemistry) PMID:24418654; (TS20, immunohistochemistry) PMID:24418654; 2 more
- Speg (SPEG complex locus): (TS26, knock-in reporter) PMID:19118250
- Tacc1 (transforming, acidic coiled-coil containing protein 1): (TS21, immunohistochemistry) PMID:16496324
- Tagln (transgelin): (TS21, knock-in reporter) PMID:20428474; (TS28, knock-in reporter) PMID:20428474
- Tgfbi (transforming growth factor, beta induced): (TS20, RNA in situ) PMID:10913330
- Tmem100 (transmembrane protein 100): (TS27, knock-in reporter) PMID:25538155; (TS23, knock-in reporter) PMID:25538155; 2 more
- Tpcn1 (two pore channel 1): (TS28, RT-PCR) PMID:19557428
- Tpcn2 (two pore segment channel 2): (TS28, RT-PCR) PMID:19557428
- Vcan (versican): (TS23, immunohistochemistry) PMID:21749862
